Organism: Homo sapiens
Source: MSigDB 2026.2.Hs, Human Phenotype Ontology

Members (347):
TUBGCP6, IFT54, UBAP1L, RDH12, RIMS1, ARL2BP, CLCC1, ELMO2, RP2, RNU6-2, PRPF3, TUB, CNNM4, PDE6H, ALMS1, MKS1, SDCCAG8, PEX2, DYNC2LI1, AIRE, SLC6A6, SLC24A1, SOX10, PITPNM3, PEX19,
LAMB2, PDE6G, TTLL5, TOPORS, OCA2, FLVCR1, RPE65, MECR, AGBL5, MT-ATP6, ISCA1, TTC8, COX7B, SAXO6, KIAA0753, NEK2, NMNAT1, TMEM98, NRL, NPHP3, COQ8B, LMNA, MT-TK, FSD1L, RAB28,
KIAA1549, PEX7, GPR143, RNU4ATAC, USH2A, ELOVL4, CRX, MT-CO3, BBS9, SCO2, ABCA4, PEX11B, RP1, PRPH2, PCYT1A, RPS6KA3, CAV1, NOTCH2NLC, ERCC8, CP, TUBGCP4, IMPG1, IFT140, CCDC28B, MT-ND6,
PRDX1, TUBB4B, TACO1, SELENOI, PRPF4, JAG1, SURF1, VPS41, ACOX1, VPS33A, PEX10, TNFRSF11A, SDHA, CBS, MT-TS2, PRCD, RAB18, IMPG2, TRNT1, FSCN2, COX15, PEX12, RHO, WRN, NDUFB11,
TBC1D20, EYS, COX10, ATXN7, NPHP4, PEX26, ALDH3A2, ERCC1, PDE6C, HCCS, BBS2, ATF6, TRIM37, RD3, OTX2, PUS1, NBN, RAX2, RP9, SNRNP200, NR2E3, CYP4V2, ERCC2, AKT1, CLCN3,
WDR19, SDHAF1, INVS, MSTO1, DHX38, DHX16, GNAT2, IDS, EDNRB, MT-ND3, DYNC2H1, MT-TN, MFSD8, LARGE1, PRSS56, NCAPG2, IFT80, TBC1D32, MERTK, ARL3, UNC119, PEX3, CFH, FASTKD2, PISD,
ERCC3, NDUFAF1, IFT52, MT-TH, CFAP418, POMGNT1, PRPF6, MMACHC, RNF216, KLHL7, LZTFL1, MT-TQ, RMRP, CDH3, MAK, AMACR, CEP120, RAB3GAP1, EPG5, CLDN19, SDHB, IFT43, POMT1, CACNA1F, KIZ,
TMEM216, RGR, HK1, LCA5, FAM161A, CNGB1, IFT88, PANK2, IDH3A, CFI, PNPLA6, AHI1, RNU4-2, ERCC5, SCO1, CTNS, MC1R, BEST1, VPS13B, WFS1, SDHD, POLG, CLRN1, CC2D2A, IMPDH1,
CABP4, TULP1, PHYH, TYR, EDN3, LRAT, PEX16, RRM2B, IDH3B, BBS1, CNGB3, IFT172, RPGRIP1, CRB1, MT-ND2, CFAP20, MT-TF, PROM1, MCOLN1, AHR, POLR3A, RDH5, SCAPER, RPGR, CDHR1,
APC, SIX6, PEX6, MT-ND4, TAF2, PRPF8, EFEMP1, RNU6-8, PEX13, GSS, MED12, AIPL1, TTC21B, RDH11, PEX5, ARL13B, TTPA, HADHB, CHM, PEX14, MT-TW, ERCC6, REEP6, CEP290, PRPF31,
CERKL, MT-TS1, KCNJ13, OPN1LW, RAB3GAP2, GUCA1A, CLN3, ARSG, MT-TV, ALDH1A3, MT-CO2, SEMA4A, IDH3G, PDE6B, RNASEH1, ADAM9, BBS5, MTTP, COX6B1, GDF6, HKDC1, MT-CO1, GUCY2D, GRM6, ZNF513,
VCAN, MITF, SLC12A6, SPATA7, CACNA2D4, HADHA, DHDDS, MT-ATP8, MPV17, SOX2, FKRP, GMPPB, GUCA1B, KIF11, SLC45A2, MFRP, CFAP410, PDE6A, MT-ND1, USP45, SUMF1, LYST, CTNNB1, PEPD, HGSNAT,
TIMP3, MKKS, RNU6-9, NGLY1, CEP164, SLC7A14, FDXR, TWNK, RNU6-1, ALDH6A1, COX8A, CNGA3, ROM1, RLBP1, RP1L1, TLCD3B, ARL6, OPN1MW, MT-TL1, SAG, PEX1, ZFYVE26, CNGA1, ERCC4, DRAM2,
IQCB1, RBP3, PAX6, MT-ND5, OFD1, NPHP1, MORC2, COA8, HADH, DYNC2I2, POC1B, PCARE, CA4, ZNF408, FLNB, TNFRSF11B, POMT2, PIEZO2, ARHGEF18, DYNC2I1, RAX, PLK4

Gene set: HP_ABNORMAL_RETINAL_PIGMENTATION
Abnormal retinal pigmentation. Any deviation from the normal pigmentation of the retina. []
Exact source: HP:0007703
